choline deficiency disease
Caenorhabditis elegans, Alliance of Genome Resources disease annotations

A nutritional deficiency disease that is characterized by deficiency of choline, which has been associated with development of fatty liver, and possibly has material basis in inadequate intake and exacerbated by a genetic predisposition.

Identifier: DOID:8456
Synonyms: choline deficiencies; choline deficiency
Parent terms: is a Vitamin B Deficiency
Evidence codes: IEA electronic annotation

Associated genes (1):
- mbd-2 (Methyl-CpG binding protein 2/3 C-terminal domain-containing protein): implicated via orthology, IEA based on Mbd2 (Rno)
